TG(22:4(7Z,10Z,13Z,16Z)/20:1(11Z)/22:5(7Z,10Z,13Z,16Z,19Z))
Homo sapiens, Harmonizome dataset HMDB Metabolites of Enzymes

Link: http://www.hmdb.ca/metabolites/HMDB54745
Set type: metabolite
Association: protein-metabolite associations by manual literature curation
Measurement: association by literature curation

Genes (34):
APOA1, APOA4, APOA5, APOB, APOC3, APOE, CD36, CEL, CES1, CETP, CPT1A, CPT1B, CPT2, DGAT1, DGAT2, LIPA, LIPC, LIPE, LIPF, LIPG, LPL, MGLL, MOGAT1, MOGAT2, MOGAT3,
MTTP, P4HB, PLB1, PNLIP, PNLIPRP1, PNLIPRP2, PNPLA3, PNPLA4, SLC27A1
